Gene set: chkb
Organism: Homo sapiens
Source: Harmonizome dataset GeneRIF Biological Term Annotations
Set type: biological term
Association: gene-biological term associations from literature-supported statements describing functions of genes
Measurement: association by literature curation
choline kinase beta. Choline kinase (CK) and ethanolamine kinase (EK) catalyze the phosphorylation of choline/ethanolamine to phosphocholine/phosphoethanolamine. This is the first enzyme in the biosynthesis of phosphatidylcholine/phosphatidylethanolamine in all animal cells. The highly purified CKs from mammalian sources and their recombinant gene products have been shown to have EK activity also, indicating that both activities reside on the same protein. The choline kinase-like protein encoded by CHKL belongs to the choline/ethanolamine kinase family; however, its exact function is not known. Read-through transcripts are expressed from this locus that include exons from the downstream CPT1B locus. [provided by RefSeq, Jun 2009] (NCBI Entrez Gene Database, 1120)

Genes (4):
- CPT1B (carnitine palmitoyltransferase 1B)
- HLA-DRB1 (major histocompatibility complex, class II, DR beta 1)
- HLA-DQB1 (major histocompatibility complex, class II, DQ beta 1)
- CHKB (choline kinase beta)
